Organism: Homo sapiens
Source: DisGeNET, curated associations
Class: Neoplastic Process

Associated genes (4):
- ATR (ATR checkpoint kinase): score 0.30; CGI; 0 papers
- ING1 (inhibitor of growth family member 1): score 0.30; ORPHANET; 1 papers
- PTEN (phosphatase and tensin homolog): score 0.30; ORPHANET; 1 papers
- TNFRSF10B (TNF receptor superfamily member 10b): score 0.30; ORPHANET; 1 papers

Disease: Squamous cell carcinoma of oropharynx
UMLS: C0280313
